Organism: Caenorhabditis elegans
Source: WormEnrichr library Coexpression Predicted GO Biological Process 2018
Set type: genes predicted for the term from their co-expression with genes already linked to it

Genes (150):
- rde-3 (PAP-associated domain-containing protein)
- acl-3 (Tafazzin family protein)
- npp-9 (Nuclear Pore complex Protein)
- puf-6 (Pumilio domain-containing protein 6)
- tdpt-1 (5'-tyrosyl-DNA phosphodiesterase)
- puf-5 (Pumilio domain-containing protein 5)
- rpn-11 (26S proteasome non-ATPase regulatory subunit 14)
- pbs-6 (Proteasome subunit beta type-1)
- daf-41 (Co-chaperone protein daf-41)
- rga-3 (Rho-GAP domain-containing protein)
- C17G10.1 (uS12 prolyl 3-hydroxylase)
- aos-1 (SUMO-activating enzyme subunit aos-1)
- uba-1 (E1 ubiquitin-activating enzyme)
- mre-11 (Double-strand break repair protein mre-11)
- rpt-3 (putative 26S proteasome regulatory subunit 6B)
- hpr-17 (uncharacterized protein)
- gpd-4 (Glyceraldehyde-3-phosphate dehydrogenase 4)
- ima-1 (Importin subunit alpha-1)
- rpn-9 (26S proteasome non-ATPase regulatory subunit 13)
- hop-1 (Presenilin hop-1)
- rpn-2 (26S proteasome non-ATPase regulatory subunit 1)
- nish-1 (PX domain-containing protein)
- ife-3 (Eukaryotic translation initiation factor 4E-3)
- pzf-1 (Paired zinc finger protein 1)
- cyp-31A3 (CYtochrome P450 family)
- exo-3 (DNA-(apurinic or apyrimidinic site) endonuclease;exodeoxyribonuclease III)
- erfa-3 (GTP-eEF1A C-terminal domain-containing protein;Tr-type G domain-containing protein)
- ect-2 (Protein ECT2)
- snpc-1.2 (SNAPc (Small Nuclear RNA Activating Complex) homolog)
- sun-1 (Sun domain-containing protein 1)
- K12D12.5 (RNase H domain-containing protein)
- cyb-2.2 (Cyclin N-terminal domain-containing protein)
- rad-51 (DNA repair protein RAD51 homolog)
- ooc-3 (Chloride channel CLIC-like protein 1)
- atx-3 (Ataxin-3 homolog)
- wee-1.3 (Membrane-associated tyrosine- and threonine-specific cdc2-inhibitory kinase wee-1.3)
- rpn-3 (26S proteasome non-ATPase regulatory subunit 3)
- htp-1 (HORMA domain-containing protein)
- app-1 (Xaa-Pro aminopeptidase app-1)
- dvc-1 (DNA-dependent metalloprotease dvc-1)
- meg-1 (Protein meg-1)
- hxk-1 (Phosphotransferase)
- immt-2 (MICOS complex subunit MIC60-2)
- pie-1 (Pharynx and intestine in excess protein 1)
- ufd-3 (PUL domain-containing protein;Ubiquitin fusion degradation protein 3 homolog)
- spn-4 (RRM domain-containing protein)
- pas-2 (Proteasome subunit alpha type-2)
- act-2 (Actin-2)
- rpn-10 (26S proteasome non-ATPase regulatory subunit 4)
- tbp-1 (TATA-box-binding protein)
- msh-6 (DNA mismatch repair protein)
- such-1 (Suppressor of spindle checkpoint defect 1)
- tbc-2 (PH domain-containing protein)
- abi-1 (SH3 domain-containing protein)
- asfl-1 (putative histone chaperone asf-1-like protein)
- sqv-7 (UDP-sugar transporter sqv-7)
- oma-2 (CCCH-type zinc finger protein oma-2)
- puf-3 (PUM-HD domain-containing protein)
- npl-4.2 (Nuclear protein localization protein 4 homolog 2)
- algn-8 (Dolichyl pyrophosphate Glc1Man9GlcNAc2 alpha-1,3-glucosyltransferase)
- glp-1 (glp-1/Notch intracellular domain)
- gld-3 (Defective in germ line development protein 3)
- cogc-5 (Conserved oligomeric Golgi complex subunit 5)
- usip-1 (U6 snRNA-specific terminal uridylyltransferase)
- pgm-3 (Phosphoacetylglucosamine mutase)
- cogc-3 (Conserved oligomeric Golgi complex subunit 3;Conserved oligomeric Golgi complex subunit 3 C-terminal domain-containing protein)
- meg-2 (Protein meg-2)
- cpna-3 (VWFA domain-containing protein)
- pas-1 (Proteasome subunit alpha type-6)
- pam-1 (Puromycin-sensitive aminopeptidase)
- sucl-2 (Succinate--CoA ligase)
- dhhc-6 (Palmitoyltransferase)
- ptr-2 (SSD domain-containing protein)
- inx-22 (Innexin)
- eif-2A (Eukaryotic translation initiation factor 2A)
- F44E7.4 (Insulin-degrading enzyme)
- pbs-7 (Proteasome subunit beta)
- cutc-1 (Copper homeostasis protein cutC homolog)
- pfn-1 (Profilin-1)
- him-3 (HORMA domain-containing protein)
- zif-1 (Zinc finger-interacting factor 1)
- chin-1 (Chimerin 2)
- mex-5 (Zinc finger protein mex-5)
- zipt-7.1 (Zinc transporter zipt-7.1)
- pas-6 (Proteasome subunit alpha type-1)
- asb-1 (ATP synthase F(0) complex subunit B1, mitochondrial)
- mex-6 (Zinc finger protein mex-6)
- zwl-1 (Protein zwilch homolog)
- npp-22 (Nucleoporin ndc-1)
- cdc-48.2 (Transitional endoplasmic reticulum ATPase homolog 2)
- swah-1 (ANK_REP_REGION domain-containing protein)
- cdc-25.1 (M-phase inducer phosphatase cdc-25.1)
- pos-1 (RNA-binding protein pos-1)
- rml-1 (UTP--glucose-1-phosphate uridylyltransferase)
- rpn-5 (PCI domain-containing protein)
- srdf-3 (Polyprenal reductase)
- pbs-2 (Proteasome subunit beta)
- samp-1 (Transmembrane protein 201 homolog)
- mei-2 (Meiotic spindle formation protein 2)
- vacl-14 (Protein VAC14 homolog)
- ima-2 (Importin subunit alpha-2)
- pbs-3 (Proteasome subunit beta type-3)
- psr-1 (Bifunctional arginine demethylase and lysyl-hydroxylase psr-1;JmjC domain-containing protein)
- pas-7 (Proteasome subunit alpha type-3)
- edc-3 (DFDF domain-containing protein)
- plk-2 (Serine/threonine-protein kinase plk-2)
- C36A4.4 (putative UDP-N-acetylglucosamine pyrophosphorylase)
- pold-1 (DNA polymerase delta catalytic subunit)
- chl-1 (ATP-dependent DNA helicase chl-1)
- his-74 (Histone H3.3-like type 2)
- mut-7 (Exonuclease mut-7)
- C04B4.2 (EF-hand domain-containing protein)
- imp-2 (Intramembrane protease 2)
- pas-4 (Proteasome subunit alpha type-7)
- rpt-1 (26S proteasome regulatory subunit 7)
- rpn-8 (26S proteasome non-ATPase regulatory subunit 7)
- sep-1 (Separin homolog sep-1)
- inx-14 (Innexin-14)
- rpt-5 (26S protease regulatory subunit 6A)
- cas-2 (C-CAP/cofactor C-like domain-containing protein)
- gpd-1 (Glyceraldehyde-3-phosphate dehydrogenase 1)
- rpn-1 (26S proteasome non-ATPase regulatory subunit 2)
- ntl-2.2 (NOT2/NOT3/NOT5 C-terminal domain-containing protein)
- ran-3 (Regulator of chromosome condensation)
- cdc-48.1 (Transitional endoplasmic reticulum ATPase homolog 1)
- gla-3 (C3H1-type domain-containing protein)
- cpb-3 (Cytoplasmic polyadenylation element-binding protein 3)
- rpn-7 (26S proteasome non-ATPase regulatory subunit 6)
- zyg-11 (Early embryogenesis protein zyg-11)
- par-5 (14-3-3 domain-containing protein;14-3-3-like protein 1)
- pgap-1 (GPI inositol-deacylase)
- zipt-11 (Zinc transporter ZIP11)
- sdha-2 (Succinate dehydrogenase)
- ZK858.6 (Transmembrane 9 superfamily member)
- cgh-1 (ATP-dependent RNA helicase cgh-1)
- erl-1 (Erlin)
- drp-1 (Dynamin-1-like protein drp-1)
- cyb-2.1 (G2/mitotic-specific cyclin-B)
- czw-1 (Centromere/kinetochore protein zw10 homolog)
- kars-1 (Lysine--tRNA ligase)
- air-1 (Aurora kinase)
- pbs-5 (Proteasome subunit pbs-5)
- cpb-1 (Cytoplasmic polyadenylation element-binding protein 1)
- pbs-4 (Proteasome subunit beta type-2)
- rpt-2 (putative 26S proteasome regulatory subunit 4)
- polh-1 (DNA polymerase eta)
- hrpk-1 (Heterogeneous nuclear ribonucleoprotein K homolog)
- fsn-1 (F-box/SPRY domain-containing protein 1)
- nprl-3 (GATOR complex protein NPRL3)
- T09F3.2 (uncharacterized protein)

Set: ERAD pathway (GO:0036503)
